Organism: Macaca mulatta
Source: Gene Ontology annotations
Aspect: biological process
Evidence codes: IBA biological aspect of ancestor; IEA electronic annotation

Genes annotated directly (3):
- HTR5A (5-hydroxytryptamine receptor 5A): involved in, IEA
- GNAI1 (G protein subunit alpha i1): involved in, IEA
- HTR4 (5-hydroxytryptamine receptor 4): involved in, IBA

Genes annotated directly: involved in, IBA; IEA (6):
- GNAO1 (G protein subunit alpha o1)
- HTR1A (5-hydroxytryptamine receptor 1A)
- HTR1B (5-hydroxytryptamine receptor 1B)
- HTR1D (5-hydroxytryptamine receptor 1D)
- HTR1E (5-hydroxytryptamine receptor 1E)
- HTR1F (5-hydroxytryptamine receptor 1F)

GO term: adenylate cyclase-inhibiting serotonin receptor signaling pathway
An adenylate cyclase-inhibiting G protein-coupled receptor signaling pathway initiated by serotonin binding to its receptor, and ending with the regulation of a downstream cellular process.
Identifier: GO:0007198
Synonyms: serotonin receptor, adenylate cyclase inhibiting pathway
Parent terms: is a adenylate cyclase-inhibiting G protein-coupled receptor signaling pathway; is a G protein-coupled serotonin receptor signaling pathway
